Organism: Caenorhabditis elegans
Source: Alliance of Genome Resources curated wild-type expression

Genes expressed here (5):
- cnd-1 (Neurogenic differentiation factor 1): (Nematoda Life Stage, in situ reporter) PMID:10976055
- egl-18 (Putative transcription factor egl-18): (Nematoda Life Stage, in situ reporter) PMID:11532911
- elt-6 (Transcription factor elt-6): (Nematoda Life Stage, in situ reporter) PMID:11532911
- hlh-2 (Helix-loop-helix protein hlh-2): (Nematoda Life Stage, immunohistochemistry) PMID:9187144
- ten-1 (EGF-like domain-containing protein;Teneurin-1;Tox-GHH domain-containing protein): (Nematoda Life Stage, in situ reporter) PMID:15936327

Structure: ABplpppaa
embryonic cell
Identifier: WBbt:0006222
Parent terms: is a embryonic cell
